# tetrapeptide transmembrane transporter activity

Organism: Candidozyma auris
Source: Gene Ontology annotations
Aspect: molecular function
Evidence codes: IEA electronic annotation

Enables the transfer of tetrapeptide from one side of a membrane to the other.

Genes annotated directly (1):
- B9J08_004602: enables, IEA

Identifier: GO:1901584
Parent terms: is a oligopeptide transmembrane transporter activity
